L-malate dehydrogenase (NAD+) activity
Candidozyma auris, Gene Ontology annotations

Catalysis of the reaction: (S)-malate + NAD+ = oxaloacetate + NADH + H+.

Identifier: GO:0030060
Synonyms: NAD-L-malate dehydrogenase activity
Parent terms: is a malate dehydrogenase activity; is a oxidoreductase activity, acting on the CH-OH group of donors, NAD or NADP as acceptor
Aspect: molecular function
Evidence codes: IEA electronic annotation

Genes annotated directly (3):
- CJI97_000765: enables, IEA
- CJI97_000695: enables, IEA
- CJI97_003540: enables, IEA
